# 5-(carboxyamino)imidazole ribonucleotide mutase activity

Organism: Escherichia coli K-12
Source: Gene Ontology annotations
Aspect: molecular function
Evidence codes: EXP inferred from experiment; IBA biological aspect of ancestor; IDA direct assay; IEA electronic annotation

Catalysis of the reaction: 5-carboxyamino-1-(5-phospho-D-ribosyl)imidazole = 5-amino-1-(5-phospho-D-ribosyl)imidazole-4-carboxylate.

Genes annotated directly (1):
- purE (N(5)-carboxyaminoimidazole ribonucleotide mutase): enables, EXP PMID:10074353; IDA PMID:8117684; IEA; IBA

Identifier: GO:0034023
Parent terms: is a intramolecular transferase activity
